Hypoesthesia
Homo sapiens, Human Phenotype Ontology gene annotations

Decreased ability to perceive touch.

Identifier: HP:0033748
Synonyms: Hypoaesthesia; Numbness
Parent terms: is a Abnormal exteroceptive sensation
Child terms with annotated genes: Impaired temperature sensation (35); Impaired tactile sensation (40); Perianal anesthesia (1)

Genes with this phenotype in their diseases (29):
- ADAMTS15 (ADAM metallopeptidase with thrombospondin type 1 motif 15): arthrogryposis, distal, type 12 (OMIM:620545, 3/5)
- ATL3 (atlastin GTPase 3): neuropathy, hereditary sensory, type 1F (OMIM:615632, 4/5)
- ATP7B (ATPase copper transporting beta): Wilson disease (OMIM:277900, 1/3)
- BAG3 (BAG cochaperone 3): Charcot-Marie-Tooth disease axonal type 2JJ (OMIM:621095, 1/2)
- CCM2 (CCM2 scaffold protein): Familial cerebral cavernous malformation (ORPHA:221061, frequent)
- COQ6 (coenzyme Q6, monooxygenase): Full schwannomatosis (ORPHA:93921, very rare)
- DARS2 (aspartyl-tRNA synthetase 2, mitochondrial): Charcot-Marie-tooth disease axonal type 2LL (OMIM:621485, 1/1)
- FGD4 (FYVE, RhoGEF and PH domain containing 4): Charcot-Marie-Tooth disease type 4H (OMIM:609311, 6/6)
- KIF1A (kinesin family member 1A): neuropathy, hereditary sensory, type 2C (OMIM:614213, 1/3)
- KRIT1 (KRIT1 ankyrin repeat containing): Familial cerebral cavernous malformation (ORPHA:221061, frequent)
- LAMB1 (laminin subunit beta 1): adult-onset leukoencephalopathy without lacunae (OMIM:621424, 1/1)
- LITAF (lipopolysaccharide induced TNF factor): Charcot-Marie-Tooth disease type 1C (OMIM:601098, 2/2)
- LZTR1 (leucine zipper like post translational regulator 1): Full schwannomatosis (ORPHA:93921, very rare)
- MEFV (MEFV innate immunity regulator, pyrin): Familial Mediterranean fever (ORPHA:342, frequent)
- MYORG (myogenesis regulating glycosidase): basal ganglia calcification, idiopathic, 7, autosomal recessive (OMIM:618317, 1/1)
- NF2 (NF2, moesin-ezrin-radixin like (MERLIN) tumor suppressor): Full schwannomatosis (ORPHA:93921, very rare)
- NFU1 (NFU1 iron-sulfur cluster scaffold): hereditary spastic paraplegia 93 (OMIM:620938, 1/1)
- PDCD10 (programmed cell death 10): Familial cerebral cavernous malformation (ORPHA:221061, frequent)
- PIK3CA (phosphatidylinositol-4,5-bisphosphate 3-kinase catalytic subunit alpha): Familial cerebral cavernous malformation (ORPHA:221061, frequent)
- PMP22 (peripheral myelin protein 22): hereditary neuropathy with liability to pressure palsies (OMIM:162500, 1/1)
- POLG (DNA polymerase gamma, catalytic subunit): mitochondrial DNA depletion syndrome 1 (OMIM:603041, 1/1); sensory ataxic neuropathy, dysarthria, and ophthalmoparesis (OMIM:607459, 1/7)
- PRDM12 (PR/SET domain 12): congenital insensitivity to pain-hypohidrosis syndrome (OMIM:616488, 6/14)
- PRORP (protein only RNase P catalytic subunit): combined oxidative phosphorylation deficiency 54 (OMIM:619737, 1/8)
- SEPTIN9 (septin 9): Neuralgic amyotrophy (ORPHA:2901, occasional)
- SERPING1 (serpin family G member 1): hereditary angioedema with C1Inh deficiency (OMIM:106100, 1/1)
- SMARCB1 (SWI/SNF related BAF chromatin remodeling complex subunit B1): Full schwannomatosis (ORPHA:93921, very rare)
- SPTAN1 (spectrin alpha, non-erythrocytic 1): neuronopathy, distal hereditary motor, autosomal dominant 11 (OMIM:620528, 1/1)
- TWNK (twinkle mtDNA helicase): sensory ataxic neuropathy, dysarthria, and ophthalmoparesis (OMIM:607459, 1/7)
- TYMP (thymidine phosphorylase): mitochondrial DNA depletion syndrome 1 (OMIM:603041, 1/1)

Further genes annotated to more specific terms (59):
- ABCA1 (ATP binding cassette subfamily A member 1)
- ADA2 (adenosine deaminase 2)
- AEBP1 (AE binding protein 1)
- ARHGAP19 (Rho GTPase activating protein 19)
- ATL1 (atlastin GTPase 1)
- ATP13A2 (ATPase cation transporting 13A2)
- ATP1A2 (ATPase Na+/K+ transporting subunit alpha 2)
- ATXN1 (ataxin 1)
- BSCL2 (BSCL2 lipid droplet biogenesis associated, seipin)
- CACNA1A (calcium voltage-gated channel subunit alpha1 A)
- CLTCL1 (clathrin heavy chain like 1)
- COX18 (cytochrome c oxidase assembly factor COX18)
- DCAF8 (DDB1 and CUL4 associated factor 8)
- DDHD1 (DDHD domain containing 1)
- DHH (desert hedgehog signaling molecule)
- FDXR (ferredoxin reductase)
- GALC (galactosylceramidase)
- GDAP1 (ganglioside induced differentiation associated protein 1)
- HARS1 (histidyl-tRNA synthetase 1)
- HEXB (hexosaminidase subunit beta)
- HK1 (hexokinase 1)
- HPGD (15-hydroxyprostaglandin dehydrogenase)
- HSPB1 (heat shock protein family B (small) member 1)
- JAG1 (jagged canonical Notch ligand 1)
- KLHL9 (kelch like family member 9)
- KRT1 (keratin 1)
- KRT16 (keratin 16)
- KRT9 (keratin 9)
- LMX1B (LIM homeobox transcription factor 1 beta)
- MAGEL2 (MAGE family member L2)
- MFN2 (mitofusin 2)
- MORC2 (MORC family CW-type zinc finger 2)
- MPV17 (mitochondrial inner membrane protein MPV17)
- MPZ (myelin protein zero)
- MTRFR (mitochondrial translation release factor in rescue)
- NARS1 (asparaginyl-tRNA synthetase 1)
- NDN (necdin, MAGE family member)
- NDRG1 (N-myc downstream regulated 1)
- NGF (nerve growth factor)
- NTRK1 (neurotrophic receptor tyrosine kinase 1)
- OCA2 (OCA2 melanosomal transmembrane protein)
- PLEKHG4 (pleckstrin homology and RhoGEF domain containing G4)
- PNPT1 (polyribonucleotide nucleotidyltransferase 1)
- PRRT2 (proline rich transmembrane protein 2)
- PTCRA (pre T cell antigen receptor alpha)
- RAB7A (RAB7A, member RAS oncogene family)
- RNF170 (ring finger protein 170)
- SACS (sacsin molecular chaperone)
- SCN1A (sodium voltage-gated channel alpha subunit 1)
- SETX (senataxin)
- SIM1 (SIM bHLH transcription factor 1)
- SLCO2A1 (solute carrier organic anion transporter family member 2A1)
- SNRPN (small nuclear ribonucleoprotein polypeptide N)
- SPTLC1 (serine palmitoyltransferase long chain base subunit 1)
- SPTLC2 (serine palmitoyltransferase long chain base subunit 2)
- TGM1 (transglutaminase 1)
- VCP (valosin containing protein)
- VWA1 (von Willebrand factor A domain containing 1)
- ZFHX2 (zinc finger homeobox 2)
